# UDP-N-acetylglucosamine-dolichyl-phosphate N-acetylglucosaminephosphotransferase activity

Organism: Aspergillus nidulans FGSC A4
Source: Gene Ontology annotations
Aspect: molecular function
Evidence codes: IBA biological aspect of ancestor; IEA electronic annotation

Catalysis of the reaction: UDP-N-acetyl-D-glucosamine + dolichyl phosphate = UMP + N-acetyl-D-glucosaminyl-diphosphodolichol.

Genes annotated directly (1):
- ANIA_05888 (UDP-N-acetylglucosamine--dolichyl-phosphate N-acetylglucosaminephosphotransferase): enables, IBA; IEA

Identifier: GO:0003975
Synonyms: UDP-N-acetylglucosamine-dolichyl-phosphate N-acetylglucosamine-1-phosphate transferase activity
Parent terms: is a phosphotransferase activity, for other substituted phosphate groups
